Disease: fibrodysplasia ossificans progressiva
Species: Mus musculus
Database: Rat Genome Database disease ontology annotations
Description: A connective tissue disease that is characterized by progressive ossification of skeletal muscle, fascia, tendons, and ligaments and has material basis in heterozygous mutation in the ACVR1 gene.
Identifier: DOID:13374
Synonyms: ACVR1-RELATED CONDITION; FOP; myositis ossificans progressiva; progressive myositis ossificans; progressive ossifying myositis; stone man syndrome
Parent terms: is a autosomal dominant disease; is a connective tissue disease
Evidence codes: IAGP association of genotype and phenotype; ISO sequence orthology

Genes annotated directly (3):
- Acvr1 (activin A receptor, type 1): IAGP from MouseDO; ISO from OMIM; ISO from ClinVar PMID:16642017; 2 more
- Bmp4 (bone morphogenetic protein 4): IAGP from MouseDO
- Bmpr2 (bone morphogenetic protein receptor type 2): ISO from ClinVar
